Disease: ciliary dyskinesia, primary, 42
Species: Homo sapiens
Database: GenCC gene-disease validity submissions
Identifier: MONDO:0032872

Genes (1):
- MCIDAS (multiciliate differentiation and DNA synthesis associated cell cycle protein): moderate (autosomal recessive, Ambry Genetics); definitive (autosomal recessive, ClinGen) PMID:21543332 PMID:22231168; strong (autosomal recessive, Labcorp Genetics (formerly Invitae)) PMID:25048963 PMID:30877126; strong (autosomal recessive, PanelApp Australia) PMID:25048963
